Atypical Teratoid Rhabdoid Tumor
Homo sapiens, Harmonizome dataset DisGeNET Gene-Disease Associations

A brain cancer that is usually located in the brain, but can occur anywhere in the central nervous system. (Human Disease Ontology, DOID_2129)

Link: https://www.disgenet.org/browser/0/1/0/C1266184
Set type: disease
Association: gene-disease associations curated from genetic association studies
Measurement: genetic association by data aggregation from genome-wide association and other genetic association studies

Genes (73):
- SUN2 (Sad1 and UNC84 domain containing 2)
- BMS1 (BMS1 ribosome biogenesis factor)
- CNTN2 (contactin 2)
- SMARCB1 (SWI/SNF related BAF chromatin remodeling complex subunit B1)
- CNN1 (calponin 1)
- PLK1 (polo like kinase 1)
- PIK3CD (phosphatidylinositol-4,5-bisphosphate 3-kinase catalytic subunit delta)
- TEAD4 (TEA domain transcription factor 4)
- CCND1 (cyclin D1)
- CXCL13 (C-X-C motif chemokine ligand 13)
- SHH (sonic hedgehog signaling molecule)
- TYR (tyrosinase)
- PIP (prolactin induced protein)
- BRAF (B-Raf proto-oncogene, serine/threonine kinase)
- SPP1 (secreted phosphoprotein 1)
- SERPINF2 (serpin family F member 2)
- SMIM10L2A (small integral membrane protein 10 like 2A)
- SMIM10L2B (small integral membrane protein 10 like 2B)
- TAGLN (transgelin)
- ATM (ATM serine/threonine kinase)
- LIN28B (lin-28 RNA binding posttranscriptional regulator B)
- TBX5 (T-box transcription factor 5)
- NF2 (NF2, moesin-ezrin-radixin like (MERLIN) tumor suppressor)
- BTF3 (basic transcription factor 3)
- SMARCA1 (SNF2 related chromatin remodeling ATPase 1)
- ACTB (actin beta)
- IGF1R (insulin like growth factor 1 receptor)
- EREG (epiregulin)
- PID1 (phosphotyrosine interaction domain containing 1)
- MAP2K7 (mitogen-activated protein kinase kinase 7)
- CXCL8 (C-X-C motif chemokine ligand 8)
- BCL2 (BCL2 apoptosis regulator)
- EGFR (epidermal growth factor receptor)
- EWSR1 (EWS RNA binding protein 1)
- TP53 (tumor protein p53)
- MTOR (mechanistic target of rapamycin kinase)
- ACACA (acetyl-CoA carboxylase alpha)
- PRDM16 (PR/SET domain 16)
- PIK3CA (phosphatidylinositol-4,5-bisphosphate 3-kinase catalytic subunit alpha)
- VIM (vimentin)
- CLDN6 (claudin 6)
- PHF5A (PHD finger protein 5A)
- NPM1 (nucleophosmin 1)
- RASSF1 (Ras association domain family member 1)
- EZH2 (enhancer of zeste 2 polycomb repressive complex 2 subunit)
- LIN28A (lin-28 RNA binding posttranscriptional regulator A)
- PIK3CB (phosphatidylinositol-4,5-bisphosphate 3-kinase catalytic subunit beta)
- MYCN (MYCN proto-oncogene, bHLH transcription factor)
- MYC (MYC proto-oncogene, bHLH transcription factor)
- PIK3CG (phosphatidylinositol-4,5-bisphosphate 3-kinase catalytic subunit gamma)
- RPL10 (ribosomal protein L10)
- RHD (Rh blood group D antigen)
- IGF1 (insulin like growth factor 1)
- HMGA2 (high mobility group AT-hook 2)
- TSPO (translocator protein)
- H2AX (H2A.X variant histone)
- CD99 (CD99 molecule (Xg blood group))
- TBX1 (T-box transcription factor 1)
- FBXW11 (F-box and WD repeat domain containing 11)
- TIMM8A (translocase of inner mitochondrial membrane 8A)
- SMARCA4 (SWI/SNF related BAF chromatin remodeling complex subunit ATPase 4)
- CHRM3 (cholinergic receptor muscarinic 3)
- GPKOW (G-patch domain and KOW motifs)
- PROM1 (prominin 1)
- F3 (coagulation factor III, tissue factor)
- TLE1 (TLE family member 1, transcriptional corepressor)
- ADA (adenosine deaminase)
- INSR (insulin receptor)
- LOC105371045
- MAP1LC3B (microtubule associated protein 1 light chain 3 beta)
- F8 (coagulation factor VIII)
- CD274 (CD274 molecule)
- RPL5 (ribosomal protein L5)
